PMC3745216 F3
Homo sapiens, Enrichr library PFOCR Pathways 2023

Study: PMC3745216
Set type: genes read from a pathway figure of a published paper
Resource: https://pfocr.wikipathways.org/

Genes (10):
RBX1-PS, KEAP1, CUL1, BTRC, RBX1, SMAD4, SKP1, CDH1, CUL3, SMAD3
